Organism: Danio rerio
Source: ZFIN single-gene phenotypes, by affected structure or process
Aspect: zebrafish anatomy

Genes whose perturbation gives this phenotype (13):
- apela (apelin receptor early endogenous ligand): (malformed) apela<a141/a141> (AB/TL) ZDB-PUB-140317-12
- fbxo5 (F-box protein 5): (decreased size) fbxo5<x1/x1> ZDB-PUB-130514-1
- fn1a (fibronectin 1a): (spatial pattern) fn1a<tl43c/tl43c>; ha01Tg; vu234Tg (AB/TU) ZDB-PUB-220623-10
- foxi1 (forkhead box i1): (apoptotic) AB + MO2-foxi1 ZDB-PUB-140513-309
- gdf3 (growth differentiation factor 3): (absent) gdf3<zy51/zy51> (AB) ZDB-PUB-171117-6; (absent) gdf3<zy52/zy52> (AB) ZDB-PUB-171117-6
- glis3 (GLIS family zinc finger 3): (decreased amount) AB + MO2-glis3 ZDB-PUB-191206-9
- hdac1 (histone deacetylase 1): (spatial pattern) hdac1<nl18/nl18> ZDB-PUB-190516-21
- ids (iduronate 2-sulfatase): (increased amount) WT + MO1-ids ZDB-PUB-190223-15
- osr1 (odd-skipped related transcription factor 1): (increased width) AB/TU + MO2-osr1 ZDB-PUB-080915-23
- s1pr2 (sphingosine-1-phosphate receptor 2): (mislocalised posteriorly) s1pr2<m93/m93> ZDB-PUB-120106-5; (disorganized) s1pr2<m93/m93> ZDB-PUB-120106-5; (mislocalised laterally) AB + MO1-s1pr2 ZDB-PUB-141015-1
- sox32 (SRY-box transcription factor 32): (aplastic) sox32<ta56/ta56> ZDB-PUB-120106-5; (morphology) AB/TU + MO2-sox32 ZDB-PUB-080915-23
- spns2 (SPNS lysolipid transporter 2, sphingosine-1-phosphate): (disorganized) spns2<b1110/b1110> ZDB-PUB-120106-5; (mislocalised posteriorly) spns2<b1110/b1110> ZDB-PUB-120106-5
- yap1 (Yes1 associated transcriptional regulator): (mislocalised laterally) AB + MO1-yap1 ZDB-PUB-141015-1

Phenotype: pharyngeal endoderm
Identifier: ZFA:0001104
Parent terms: is a endoderm; part of pharynx
